Organism: Homo sapiens
Source: Enrichr library DisGeNET
Set type: genes associated with a disease
Resource: https://www.disgenet.org

Genes (16):
- BAP1 (BRCA1 associated deubiquitinase 1)
- BRAF (B-Raf proto-oncogene, serine/threonine kinase)
- BRCA1 (BRCA1 DNA repair associated)
- BRCA2 (BRCA2 DNA repair associated)
- BTF3P11 (basic transcription factor 3 pseudogene 11)
- DICER1 (dicer 1, ribonuclease III)
- ETV5 (ETS variant transcription factor 5)
- FH (fumarate hydratase)
- KIAA1549 (KIAA1549)
- MRE11 (MRE11 double strand break repair nuclease)
- NF2 (NF2, moesin-ezrin-radixin like (MERLIN) tumor suppressor)
- PALB2 (partner and localizer of BRCA2)
- PMS2 (PMS1 homolog 2, mismatch repair system component)
- TNFRSF11B (TNF receptor superfamily member 11b)
- TSC1 (TSC complex subunit 1)
- VHL (von Hippel-Lindau tumor suppressor)

Set: TUMOR PREDISPOSITION SYNDROME
